# PRDM13 (PR/SET domain 13)

Organism: Homo sapiens
Source: ChEA3 tissue library, heart
Content: genes co-expressed with the factor in samples of this tissue

Co-expressed genes (300):
PRELID3BP1, RP11-521D12.4, STMN1P2, RP11-410C4.1, ARL2BPP6, RP11-598D12.5, RP11-866E20.1, AK6P1, RP11-479A21.1, SIGLEC20P, CTD-2533K21.3, RP11-640N20.9, SPATA31A1, BRWD1P1, MARK2P14, OTX2P1, CTD-2571E19.3, CST13P, RP4-555N2.4, TEDDM2P, IGKV1D-43, RP11-325K19.3, AHCYP3, PFN3, OR52M1,
HELT, RPL12P23, FOXR2, RP11-358N4.3, EEF1GP6, SMUG1P1, GPR31, RPL9P15, ENPP7P13, CTD-2060F24.1, GAPDHP26, POU5F1P2, RP13-977E11.1, UBE2WP1, XTBD1P3, RP11-8J9.5, RP11-158I3.1, RP11-551G24.3, RP11-164N20.2, EIF4A1P13, KRTAP4-1, TRBJ2-4, CH17-38B12.4, RP11-1081L13.3, AL031601.5,
RP11-113D19.9, AZGP1P2, RP11-344N17.9, RP11-767C4.1, AC079199.2, KB-1410C5.4, CTD-2132H18.3, HPRT1P3, RP11-618I10.2, AP000351.4, DPPA2P2, RP4-785J1.1, RP4-801G22.2, RP11-457D20.1, RP11-958J22.2, DLGAP5P1, GS1-541M1.2, LL22NC03-30E12.10, MEAF6P1, AC004866.1, RPL30P16, HMGB3P27, AC006989.2, CYCSP48, RP11-339D20.1,
MRGPRX1, RPL12P5, OR10AG1, APOOP2, CTD-2017D15.1, SLC9B1P3, PSMC1P13, DEFB112, OR5M4P, RP11-737F10.1, SSX9P, TXNP3, RP11-46D6.4, RP11-76H14.5, RP3-477M7.6, CUL4AP1, GTF2IP6, BRD9P1, CTC-461H2.3, KRTAP4-4, OR5M5P, RP11-135M8__A.1, NAP1L4P2, SPANXN2, AC011998.4,
DAMA-236L13.19, RP11-568A7.1, RP11-434J24.2, TSPY11P, XXBAC-BPG299F13.15, ZNF733P, RP13-278H16.2, EFL1P2, AC010095.6, RP13-313G19.2, BPY2DP, OR2V2, RP11-303G3.10, RP3-468B3.4, RP11-109F19.1, RP11-306K13.1, RP11-342F21.1, RPL12P46, TRAV8-7, XTBD1P2, MEP1AP4, OR5AP2, RP11-131J4.12, RP11-220H4.2, RP11-768G3.1,
TGIF2LY, HNF4GP1, KRTAP9-2, HSPD1P21, MTND1P26, CTD-2057J6.2, AC132479.4, CTD-2008P7.7, YPEL5P3, DEFA9P, RP11-708H21.1, RP11-810H18.1, RP11-795A2.2, CYP4F9P, RP11-143E21.1, RP11-22K10.1, RP11-521P1.1, RP11-585K6.2, RP11-688D15.1, RP11-715L17.1, RP13-483F6.2, RP11-428G5.1, CTD-2533K21.1, HNRNPMP2, MT4,
OR5G3, AC103563.7, RP11-2L13.1, RP11-76E17.1, AC008834.2, MTND1P30, RPS3AP52, RP11-1113C11.2, OR4K12P, GS1-345D13.1, LL0XNC01-177E8.2, DEFB133, SLC6A18, MRPL50P4, SCGB2A1, RP11-137F15.1, RP11-168J5.2, AC010153.3, CTC-457E21.4, DPPA5P2, IGLV3-7, LARP1BP2, LCE4A, OR4A16, PRYP4,
RP11-401E14.3, RP11-669M2.2, RP11-707M1.9, RBMY1B, RP11-93K22.7, RP11-325O24.1, OR4X2, OR10AH1P, BUD31P1, KRTAP23-1, MTCO3P27, RP11-266I3.8, MTND3P17, RP11-345P4.11, NANOGP10, AC018717.2, AC011753.6, EEF1A1P37, SAPCD2P4, AC012075.1, BNIP3P2, CH17-223I5.1, GS1-388B5.5, LL22NC03-22A12.12, OR4D7P,
RP11-101K23.1, RP11-175M2.1, RP11-186O14.7, RP11-485B17.5, SMR3A, RP11-552J9.11, TRBV7-5, DASS-312M4.10, RP11-402P6.6, COX6CP4, RP5-1033K19.2, AC023347.2, IGKV2OR22-3, TRBJ2-5, CTD-2396E7.7, FTLP4, RP3-431C21.1, MTND3P19, OR5H1, OR5M8, OR8J1, RP11-247C2.1, RP11-697E23.1, RP11-712C7.2, TRMT112P1,
NTF6G, CHMP1AP1, GSX1, RP11-813B8.2, RP11-665C14.1, AC098592.6, CFTRP1, SERPINA13P, RBPJP7, AC079767.3, SIAH1P1, RP11-179H18.8, RP11-84O12.3, RP11-216P16.4, RP11-45D17.1, NMNAT1P4, APOOP3, OR1N2, AC000362.1, AC006160.8, CTC-457E21.7, ELK1P1, FTLP16, MRPL42P3, OR9G1,
RP11-213N20.1, RP11-229C3.4, RP11-424E7.5, RP11-507A3.1, RP11-66B24.3, RP11-78E6.1, SLC25A15P2, ZFP64P1, RP11-108M12.2, ABHD17AP8, AF277315.19, CBX1P5, CBX3P8, OR6S1, PNPLA4P1, RP11-157B13.1, RP11-157B13.14, RP11-23B7.4, RP11-291O7.1, RP11-405P11.1, RP11-44I10.5, RP11-630H24.3, RP5-1136G13.1, RPL31P9, TRIM60P13,
OR7E1P, RP11-841C19.4, SUMO2P4, RP1-93L7.4, OR10D5P, RP11-449I17.9, RP11-42I10.3, MAGEB4, RPL30P1, NF1P12, RP11-134L4.2, B3GNT2P1, RP11-450H5.3, HSPA8P17, AB019438.66, ABC12-47043100G14.2, ABC8-43014700C16.1, ABC9-43961700F1.1, ABHD17AP7, AC004386.3, AC005040.3, AC005042.1, AC005176.3, AC005626.3, AC005794.1
